Organism: Homo sapiens
Source: Harmonizome dataset Pathway Commons Protein-Protein Interactions
Set type: interacting protein
Association: protein-protein associations from low-throughput or high-throughput protein-protein interaction data
Measurement: association by data aggregation

Genes (310):
ZNF354B, CENPV, DIP2B, PLEKHH1, LOX, ARFGAP1, SIPA1L3, GABRR1, RBFA, UBA52, WDFY3, H3-3A, SLC25A10, TRABD2A, ATM, NFIL3, OBSCN, ITGAL, FAM117B, TDG, BPTF, CYBA, KIF20B, C4A, FOSL2,
DPM1, QPCTL, INSM1, EHHADH, CALD1, SQOR, SNRPF, TNFRSF18, HCFC2, CNOT11, ZNF541, SMARCA5, H2AZ1, RAG1, DHX58, MATN4, TMEM131L, RUNX1, SYNE1, MCTP2, RAD50, MTRF1, POP4, ZNF586, DNAH8,
ZNF106, DYNC1LI1, PKM, DYNLRB1, RALGAPA1, ACACB, GFPT1, PREX2, CHAF1B, ARID4B, PLOD2, CTR9, PALD1, NRDC, TPH1, BICRA, H2AC4, POLG, PSMA3, ABRA, TUBB6, ALPK3, TNPO1, AIFM2, RPS21,
HSPB1, CEP55, RRM1, SACS, PPA2, NAV3, USP48, MIDEAS, KLF10, CTBP1, LBX2, NCOR2, AP4B1, AHNAK, MAGEB10, TAF2, ATP6V1D, MRTFA, MCM4, PTBP1, HIRA, PRR11, ELFN1, PDLIM4, HK1,
NCOR1, MAP3K7, EXOSC1, ERP44, PRRC2A, BUB1, SNX19, MYO1D, TEX2, RBM10, NPR1, CALCOCO2, MAP3K1, CROCC, SH3RF1, TUBA4A, SUCLG1, CDC26, PCBP2, SETX, CLEC11A, NOMO2, SEC11C, TNS2, DDX24,
ACTC1, SERPINH1, TNR, AHNAK2, XYLT1, IL1B, RPP30, MRPL14, ABCA1, ARID5B, CNOT4, CKAP4, FZD10, SAMD9L, FLNA, PITX2, ANLN, H1-1, AJAP1, UBA1, IGF2BP2, MUC3A, ERBIN, RRP1B, RBFOX2,
MYC, SDHA, MAGI1, ETV6, ATP5F1C, MAX, SPATA31H1, BAHCC1, NAIP, ZBTB18, SNRPD2, KARS1, EPC1, RAB11FIP5, ACACA, KIF12, GEMIN5, MCF2L2, RPS27L, HOXA10, FRMPD4, KALRN, PPP2R3B, BRWD1, HSD17B4,
OPHN1, SDF4, RPL26L1, FZR1, DDX51, RPRD2, ZNF740, MAP1A, ABCA9, TMPRSS11A, SMYD4, CFL1, PHF6, SMTN, ST6GALNAC6, FRMD6, CSF1, DENND6B, DACT1, PDS5B, ABCB1, CAVIN3, LGALS7B, MAST4, NPC1L1,
POLR3A, TUFM, FANCM, RPS2, KANK2, NUP98, RFX7, CCM2L, ZC3H7B, NPTX2, YAF2, KMT2A, MUC5AC, CLSTN1, ZNF703, TRRAP, AGPAT1, XKRX, DNAJB12, BRD10, IMMT, SHE, MFHAS1, KIAA0319, FOXC2,
PRG4, ADAMTS20, PRKAR1B, RBM39, TXN, MAP3K5, CYP2U1, CDK5RAP2, EP400, CDC42EP1, DENND3, PFDN2, PDHA2, SMC6, MIB1, PLA2G4A, PSMD2, ZC3H18, RIMS2, TRAK1, RUNX2, USP36, ZZEF1, UQCRFS1, PML,
FERMT3, CPSF2, DUSP15, TPP1, TENM2, DIRAS2, ETV3, H2BC14, ADNP, SHANK2, PHF20, CFAP91, PPIP5K2, CSMD2, PSMC1, SUCLG2, WIPF1, CACNA1G, CEP170, KCNG3, AGK, OTUD4, PADI2, HADHB, IL16,
TUBB3, ARG1, SBNO2, SGO2, LUZP1, HNRNPC, LRP1B, MED12L, LGALS1, UBTF, HOXB5, USP10, FAF2, ZBTB40, GTF3C4, CNTN5, TRAP1, MRGBP, FN1, FASTKD1, MAP7D1, DDX47, TBL2, CBFB, LIMS1,
PGD, MYO18A, TRPM1, CDV3, ATP5PO, JUN, GPR158, GSK3B, ZFHX3, RPS16

Gene list: LCN12
lipocalin 12. Members of the lipocalin family, such as LCN12, have a common structure consisting of an 8-stranded antiparallel beta-barrel that forms a cup-shaped ligand-binding pocket or calyx. Lipocalins generally bind small hydrophobic ligands and transport them to specific cells (Suzuki et al., 2004 [PubMed 15363845]).[supplied by OMIM, Aug 2009] (NCBI Entrez Gene Database, 286256)
Link: http://www.ncbi.nlm.nih.gov/gene/286256
